increased sanglifehrin A binding
Schizosaccharomyces pombe, PomBase single-locus phenotype annotations

A molecular function phenotype in which occurrence of sanglifehrin A binding by a gene product (usually a protein) in a mutant is increased. The affected gene product may be encoded by the mutated gene, or by a different gene.

Identifier: FYPO:0003883
Parent terms: is a abnormal molecular function; is a binding phenotype

Genes whose perturbation gives this phenotype (1):
- cyp3 (cyclophilin family peptidyl-prolyl cis-trans isomerase Cyp3): cyp3-F129W (amino_acid_mutation, Not assayed or wild type, Enzyme assay data) PMID:14644438
